Organism: Mus musculus
Source: CellMarker 2.0
Tissue: Spleen
Condition: normal

Marker genes (1):
- Gsr (glutathione reductase): reported as Gr1; experiment (PMID 32477354)

Cell type: Myeloid derived suppressor cell (MDSC), Spleen
Cell Ontology: CL:0000889
Papers: Scald Injury-Induced T Cell Dysfunction Can Be Mitigated by Gr1 + Cell Depletion and Blockage of CD47/CD172a Signaling. Frontiers in immunology 2020 (PMID 32477354)
